peptidyl-threonine phosphorylation (GO:0018107)
Caenorhabditis elegans, WormEnrichr library Coexpression Predicted GO Biological Process 2018

Set type: genes predicted for the term from their co-expression with genes already linked to it

Genes (200):
abts-3, acr-19, acy-1, aex-3, alg-1, amt-3, apa-2, apl-1, B0198.3, bug-1, cab-1, cal-4, camt-1, cca-1, ccb-1, cdka-1, ceh-18, cfi-1, cha-1, che-12, che-3, ckk-1, ckr-2, clip-1, cmk-1,
cpna-5, crtc-1, csnk-1, daf-1, daf-19, daf-3, daf-4, daf-5, dgk-1, dlk-1, dop-1, dop-2, dop-3, dop-5, dsh-1, dyc-1, dyf-6, dyn-1, eat-4, egl-10, egl-19, egl-2, egl-30, egl-8, exc-7,
F10E7.9, F21D12.3, feh-1, fkh-9, frm-1, frm-3, gar-2, gar-3, gbb-1, gbb-2, gid-2, glr-1, glr-5, gnrr-4, gpa-3, gpa-7, gpb-1, gpcp-1, gsa-1, hda-4, hif-1, hlh-30, ida-1, ist-1, jac-1,
jnk-1, jph-1, kcc-2, kin-1, kin-2, kin-20, kin-29, ldb-1, let-526, lgc-38, lgc-39, lgc-56, lin-14, lin-2, lin-59, madd-2, madd-4, marc-5, mca-3, mec-1, mec-2, mec-4, mef-2, mgl-2, mgl-3,
mml-1, mnk-1, mvk-1, myrf-2, nca-2, ncx-4, nhr-3, nhr-31, nlg-1, nlp-14, npr-3, nsy-1, olrn-1, pac-1, par-1, pde-1, pde-3, pde-4, pdfr-1, pkc-1, plc-1, plx-2, ptb-1, ptl-1, ptp-3,
qui-1, rab-3, rbc-1, rbf-1, rei-2, rga-6, rimb-1, rnp-9, rpm-1, sad-1, saeg-1, scd-2, sea-2, sem-4, shn-1, slo-1, slo-2, sma-9, snf-11, snt-3, snt-4, sol-1, sulp-1, sup-37, syd-1,
syg-1, tag-180, tax-6, tbc-16, tbc-8, tmc-1, tol-1, tom-1, tpa-1, trk-1, trp-1, trp-2, tub-2, twk-13, twk-17, twk-43, tyra-3, ubc-17, unc-10, unc-103, unc-104, unc-13, unc-14, unc-16, unc-17,
unc-18, unc-2, unc-26, unc-31, unc-36, unc-41, unc-44, unc-49, unc-51, unc-53, unc-58, unc-64, unc-68, unc-7, unc-70, unc-73, unc-77, unc-79, unc-80, unc-9, vhp-1, zag-1, zfh-2, zfp-1, zoo-1
